# SB-390766

Organism: Homo sapiens
Source: Probes & Drugs

Targets (8):
- ACOX1 (acyl-CoA oxidase 1): inhibitor; biochemical pActivity 6.06
- GSK3A (glycogen synthase kinase 3 alpha): biochemical pActivity 6.32
- GSK3B (glycogen synthase kinase 3 beta): biochemical pActivity 6.32
- NLK (nemo like kinase): inhibitor; biochemical pActivity 5.66
- PI4KA (phosphatidylinositol 4-kinase alpha): inhibitor; biochemical pActivity 5.88
- PIK3CA (phosphatidylinositol-4,5-bisphosphate 3-kinase catalytic subunit alpha): inhibitor; biochemical pActivity 6.94
- STK16 (serine/threonine kinase 16): inhibitor; biochemical pActivity 5.8
- TGFBR2 (transforming growth factor beta receptor 2): inhibitor; biochemical pActivity 5.69
